# BI 653048

Organism: Homo sapiens
Source: Probes & Drugs

Targets (6):
- CYP2C9 (cytochrome P450 family 2 subfamily C member 9): biochemical pActivity 4.92
- CYP3A4 (cytochrome P450 family 3 subfamily A member 4): biochemical pActivity 5.1
- NR3C1 (nuclear receptor subfamily 3 group C member 1): agonist; biochemical pActivity 7.15; cellular pActivity 7.36
- CYP2C19 (cytochrome P450 family 2 subfamily C member 19): biochemical pActivity 5.05
- IL6 (interleukin 6): biochemical pActivity 7.64; cellular pActivity 7.64
- CYP2D6 (cytochrome P450 family 2 subfamily D member 6 (gene/pseudogene)): biochemical pActivity 4.39
